Organism: Mus musculus
Source: RegNetwork

Targets (3):
- Dot1l (DOT1 like histone lysine methyltransferase)
- Bcor (BCL6 interacting corepressor)
- Cbx8 (chromobox 8)

Regulator: Mllt3 (myeloid/lymphoid or mixed-lineage leukemia; translocated to, 3)
